# Microglial Cell Brain Microglia CL:0000129

Organism: Mus musculus
Source: Enrichr library Tabula Muris
Set type: marker genes of a cell type
Resource: https://tabula-muris.ds.czbiohub.org/

Genes (89):
- Itgb5 (integrin beta 5)
- F11r (F11 receptor)
- Med12l (mediator complex subunit 12-like)
- Arhgap5 (Rho GTPase activating protein 5)
- Sall1 (spalt like transcription factor 1)
- Cst3 (cystatin C)
- Abhd12 (abhydrolase domain containing 12)
- Cd9 (CD9 antigen)
- Cmtm6 (CKLF-like MARVEL transmembrane domain containing 6)
- Serpine2 (serine (or cysteine) peptidase inhibitor, clade E, member 2)
- Lrrc3 (leucine rich repeat containing 3)
- Rhob (ras homolog family member B)
- Gna15 (guanine nucleotide binding protein, alpha 15)
- Marcks (myristoylated alanine rich protein kinase C substrate)
- Tanc2 (tetratricopeptide repeat, ankyrin repeat and coiled-coil containing 2)
- Ctsl (cathepsin L)
- Csf1r (colony stimulating factor 1 receptor)
- Crybb1 (crystallin, beta B1)
- Slco2b1 (solute carrier organic anion transporter family, member 2b1)
- Rnase4 (ribonuclease, RNase A family 4)
- Asph (aspartate-beta-hydroxylase)
- Fscn1 (fascin actin-bundling protein 1)
- Gpr84 (G protein-coupled receptor 84)
- Entpd1 (ectonucleoside triphosphate diphosphohydrolase 1)
- Slc1a3 (solute carrier family 1 (glial high affinity glutamate transporter), member 3)
- Cd164 (CD164 antigen)
- Lrba (LPS-responsive beige-like anchor)
- Gns (glucosamine (N-acetyl)-6-sulfatase)
- Smap2 (small ArfGAP 2)
- Scoc (short coiled-coil protein)
- Ldhb (lactate dehydrogenase B)
- Selplg (selectin, platelet (p-selectin) ligand)
- Cx3cr1 (C-X3-C motif chemokine receptor 1)
- Ccr5 (C-C motif chemokine receptor 5)
- Ctsd (cathepsin D)
- Nav3 (neuron navigator 3)
- Csf3r (colony stimulating factor 3 receptor)
- Mgat4a (mannoside acetylglucosaminyltransferase 4, isoenzyme A)
- Sgk1 (serum/glucocorticoid regulated kinase 1)
- Cd81 (CD81 antigen)
- Pmp22 (peripheral myelin protein 22)
- Trem2 (triggering receptor expressed on myeloid cells 2)
- Cxxc5 (CXXC finger 5)
- Hexb (hexosaminidase B)
- Srgap2 (SLIT-ROBO Rho GTPase activating protein 2)
- Syngr1 (synaptogyrin 1)
- Phyhd1 (phytanoyl-CoA dioxygenase domain containing 1)
- Abi3 (ABI family member 3)
- Ptgs1 (prostaglandin-endoperoxide synthase 1)
- Rtn4rl1 (reticulon 4 receptor-like 1)
- Ctsf (cathepsin F)
- Tgfbr1 (transforming growth factor, beta receptor I)
- Hpgds (hematopoietic prostaglandin D synthase)
- Slc46a1 (solute carrier family 46, member 1)
- Adora3 (adenosine A3 receptor)
- P2ry13 (purinergic receptor P2Y, G-protein coupled 13)
- Ltc4s (leukotriene C4 synthase)
- Golm1 (golgi membrane protein 1)
- Olfml3 (olfactomedin-like 3)
- Sparc (secreted acidic cysteine rich glycoprotein)
- Mafb (MAF bZIP transcription factor B)
- Slc2a5 (solute carrier family 2 (facilitated glucose transporter), member 5)
- Gfm2 (G elongation factor, mitochondrial 2)
- Slc40a1 (solute carrier family 40 (iron-regulated transporter), member 1)
- Jam2 (junction adhesion molecule 2)
- Basp1 (brain abundant, membrane attached signal protein 1)
- Usp2 (ubiquitin specific peptidase 2)
- Daglb (diacylglycerol lipase, beta)
- Hvcn1 (hydrogen voltage-gated channel 1)
- Lgmn (legumain)
- Pag1 (phosphoprotein associated with glycosphingolipid microdomains 1)
- Plxdc2 (plexin domain containing 2)
- Gal3st4 (galactose-3-O-sulfotransferase 4)
- P2ry12 (purinergic receptor P2Y, G-protein coupled 12)
- Lag3 (lymphocyte-activation gene 3)
- Mylip (myosin regulatory light chain interacting protein)
- St3gal6 (ST3 beta-galactoside alpha-2,3-sialyltransferase 6)
- Col27a1 (collagen, type XXVII, alpha 1)
- Sft2d1 (SFT2 domain containing 1)
- Ctsz (cathepsin Z)
- Sall3 (spalt like transcription factor 3)
- Tcn2 (transcobalamin 2)
- Gpr34 (G protein-coupled receptor 34)
- Ecscr (endothelial cell surface expressed chemotaxis and apoptosis regulator)
- Tmem119 (transmembrane protein 119)
- Tspan7 (tetraspanin 7)
- Lair1 (leukocyte-associated Ig-like receptor 1)
- Mertk (MER proto-oncogene tyrosine kinase)
- Lpcat2 (lysophosphatidylcholine acyltransferase 2)
